Organism: Homo sapiens
Source: PTMsigDB
Category: disease-associated sites curated by PhosphoSitePlus

Proteins with sites that go up (7):
- AXL (AXL receptor tyrosine kinase): Y779 up; Y698 up; PMID 28881571
- HNRNPA1 (heterogeneous nuclear ribonucleoprotein A1): R218-m2 up; S199 up; R225-m2 up; PMID 21454539
- STAT3 (signal transducer and activator of transcription 3): Y705 up; PMID 20455003
- CTNNB1 (catenin beta 1): Y333 up; PMID 22056988
- MAP4K4 (mitogen-activated protein kinase kinase kinase kinase 4): T187 up; PMID 12612079
- ATG4B (autophagy related 4B cysteine peptidase): S383 up; PMID 29232556
- TRIM9 (tripartite motif containing 9): S76 up; S80 up; PMID 29669288

Signature: glioblastoma
